Organism: Homo sapiens
Source: DrugCentral

Targets (6):
- CBS (cystathionine beta-synthase): enzyme
- PDXK (pyridoxal kinase): kinase
- PDXP (pyridoxal phosphatase): enzyme
- PNPO (pyridoxamine 5'-phosphate oxidase): enzyme
- PSAT1 (phosphoserine aminotransferase 1): enzyme
- SHMT1 (serine hydroxymethyltransferase 1): enzyme

Compound: pyridoxine
